regulation of autophagosome assembly
Arabidopsis thaliana, Gene Ontology annotations

Any process that modulates the frequency, rate or extent of autophagosome assembly.

Identifier: GO:2000785
Synonyms: regulation of autophagic vacuole assembly; regulation of autophagosome biosynthesis; regulation of autophagosome formation
Parent terms: is a regulation of vacuole organization; is a regulation of organelle assembly
Regulates: regulates autophagosome assembly
Child terms with annotated genes: positive regulation of autophagosome assembly (1)
Aspect: biological process
Evidence codes: IEA electronic annotation; IMP mutant phenotype

Genes annotated directly (3):
- AT2G41980 (Protein with RING/U-box and TRAF-like domain): involved in, IMP PMID:28351989; IEA
- AT3G13672 (TRAF-like superfamily protein): involved in, IMP PMID:28351989
- SINAT2 (uncharacterized protein): involved in, IMP PMID:28351989; IEA

Further genes annotated to more specific terms (1):
ATG10
